# Tax1bp3 (Tax1 (human T cell leukemia virus type I) binding protein 3)

Organism: Mus musculus
Source: TFLink, small-scale evidence

Targets (1):
- Myod1 (myogenic differentiation 1): inferred by curator [TRRUST]; PMID 29087512, 11751456
